Organism: Candida tropicalis MYA-3404
Source: Gene Ontology annotations
Aspect: biological process
Evidence codes: IEA electronic annotation

Genes annotated directly (1):
- PEX13 (peroxin): acts upstream of or within, IEA

GO term: protein import into peroxisome matrix, docking
The process in which a complex formed of a peroxisome targeting sequence (PTS) receptor bound to a PTS-bearing protein docks with translocation machinery in the peroxisomal membrane.
Identifier: GO:0016560
Synonyms: peroxisome matrix protein import, docking; protein docking during peroxisome matrix protein import; protein docking during protein import into peroxisome matrix; protein docking during protein transport into peroxisome matrix; protein transport into peroxisome matrix, docking
Parent terms: is a intracellular protein localization; part of protein import into peroxisome matrix
